# abdominal tracheal primordium 2

Organism: Drosophila melanogaster
Source: FlyBase phenotype annotations (phenotypic class, or the anatomical structure affected)

Any tracheal primordium (FBbt:00005037) that is part of some abdominal segment 2 (FBbt:00000023).

Genes whose perturbation gives this phenotype (1):
- Pten (Phosphatase and tensin homolog): Pten<c494> (germline clone, maternal effect) PMID:11740943

Further genes annotated to more specific terms (1):
hh

Identifier: FBbt:00000191
Parent terms: is a abdominal tracheal primordium; part of embryonic abdominal segment 2
Child terms with annotated genes: abdominal tracheal pit 2 (1)
